MEMANTINE HYDROCHLORIDE
Homo sapiens, DSigDB

Evidence: text mining of abstracts

Genes named with it (25):
- AATF (apoptosis antagonizing transcription factor): PMID 23631274, 21220675, 20675882, 23847419, 22269160, 23246184
- ACHE (acetylcholinesterase (Yt blood group)): PMID 20104942, 20504112, 21841459, 21834130, 23098644, 23411693
- APP (amyloid beta precursor protein): PMID 21106831, 21281652, 19642202, 23554783, 21144478, 20298170
- ATP8A2 (ATPase phospholipid transporting 8A2): PMID 20176108, 21106713, 21893081, 24587468, 20713150, 20347921
- BBS9 (Bardet-Biedl syndrome 9): PMID 24645508, 20703320, 23513957, 25043282, 24959398, 22410501
- BDNF-AS (BDNF antisense RNA): PMID 24912158, 19954760, 20363261, 24938836, 24103632, 21715609
- BORA (BORA aurora kinase A activator): PMID 20210793, 22116313, 21484239, 24260528, 24276123, 24472725
- CASP3 (caspase 3): PMID 24551770, 24551770, 24269024, 21640732, 21985864, 20577261
- CYP2C8 (cytochrome P450 family 2 subfamily C member 8): PMID 24107805, 23206182, 23206182, 23408070, 20658680, 20658680
- CYREN (cell cycle regulator of NHEJ): PMID 21311490, 23354531, 20658795, 22791241, 21072963, 22879098
- DDR2 (discoidin domain receptor tyrosine kinase 2): PMID 22596208, 23226952, 20075645, 21556678, 23282069, 23368806
- GRIN2A (glutamate ionotropic receptor NMDA type subunit 2A): PMID 21449975, 20955720, 22668780, 23021418, 20401359, 20676612
- GRIN2B (glutamate ionotropic receptor NMDA type subunit 2B): PMID 22442066, 23033965, 24491052, 23739959, 23872376, 21484239
- GRIN2D (glutamate ionotropic receptor NMDA type subunit 2D): PMID 21975018, 23181523, 23641686, 21152063, 24593912, 22119002
- GRM5 (glutamate metabotropic receptor 5): PMID 20571841, 22387855, 23936777, 23623810, 24472725, 21310164
- HTT (huntingtin): PMID 20152125, 20943326, 20800901, 20800901, 22668780
- IL6 (interleukin 6): PMID 21277908, 21277908, 22205542, 24717258, 24717258
- MTR (5-methyltetrahydrofolate-homocysteine methyltransferase): PMID 20028712, 22173217, 22173770, 19756822, 20437565, 20483885
- NDOR1 (NADPH dependent diflavin oxidoreductase 1): PMID 21449975, 20955720, 21352248, 22155208, 19784770, 23421676
- RHO (rhodopsin): PMID 22173217, 22427549, 24589577, 20199668, 20166085, 21252670
- ROS1 (ROS proto-oncogene 1, receptor tyrosine kinase): PMID 23021418, 20060165, 20695653, 20347921, 24333387, 19959636
- SLC25A20 (solute carrier family 25 member 20): PMID 19446369, 23493925, 23072393, 20821339, 21296130, 20233208
- SOD1 (superoxide dismutase 1): PMID 20565333, 20839903, 23504438, 23821040, 22513921
- SPARC (secreted protein acidic and cysteine rich): PMID 20233208, 24269729, 21985864, 23415789, 19958763, 19959636
- TAS2R62P (taste 2 receptor member 62, pseudogene): PMID 23051684, 21281652, 19642202, 23276665, 23276665, 20033305
